# CTP metabolic process

Organism: Caenorhabditis elegans
Source: Gene Ontology annotations
Aspect: biological process
Evidence codes: IBA biological aspect of ancestor; IDA direct assay

The chemical reactions and pathways involving CTP, cytidine triphosphate.

Genes annotated directly (2):
- ntp-1 (Nucleoside-triphosphatase ntp-1): involved in, IDA PMID:15102851; IBA
- mig-23 (Nucleoside-diphosphatase mig-23): involved in, IBA

Further genes annotated to more specific terms (4):
B0001.4, ctps-1, F19B6.1, ndk-1

Identifier: GO:0046036
Synonyms: CTP metabolism
Parent terms: is a nucleoside triphosphate metabolic process; is a pyrimidine ribonucleoside triphosphate metabolic process; is a pyrimidine ribonucleotide metabolic process
Child terms with annotated genes: CTP biosynthetic process (4)
